GO0045921 positive regulation of exocytosis
Rattus norvegicus, miEAA, miRWalk GO mature

microRNAs (8):
- rno-miR-24-3p
- rno-miR-290
- rno-miR-298-5p
- rno-miR-29a-3p
- rno-miR-29b-3p
- rno-miR-29c-3p
- rno-miR-30a-5p
- rno-miR-497-5p
